# TBC1D5

Organism: Homo sapiens
Source: Harmonizome dataset Pathway Commons Protein-Protein Interactions
Set type: interacting protein
Association: protein-protein associations from low-throughput or high-throughput protein-protein interaction data
Measurement: association by data aggregation

TBC1 domain family, member 5.  (NCBI Entrez Gene Database, 9779)

Genes (151):
DENND1A, PLEKHA5, DENND4C, PARP8, CRTC2, AMPD2, VPS33B, TRIM32, R3HDM1, SH3RF3, LIMA1, RAB11FIP1, TBC1D22A, CYLD, SHROOM3, HGS, PLEKHA7, ARHGEF2, NF1, EDC3, RASAL2, SACK1B, ZCCHC8, HDAC4, PTPN14,
SRGAP2, PPM1H, FOXO3, KSR1, USP54, NELFA, ABLIM1, MARK3, NRF1, TSC2, RAPGEF6, VPS26A, GIGYF1, SHKBP1, YWHAG, HDAC5, CBL, MTREX, NADK, SH3PXD2A, TP53BP2, PI4KB, UBC, EIF4E2, CDK16,
TBC1D22B, IRS2, WNK1, SORBS2, DENND4A, BAD, PKP2, KLC4, KLC2, KIAA1671, RALGPS2, LARP1, VIPAS39, BAIAP2, TANC2, MAP2K2, EPB41L3, SIPA1L3, AP2M1, SAMD4A, ZFP36L2, STK3, MAST2, TBC1D1, MTMR12,
MARK1, YWHAZ, CLASP2, PIK3C2A, CAMKK1, NCKAP1, PPFIBP1, GIGYF2, NELFB, CDC25C, CYFIP2, MAP2K1, CDK18, MAP1LC3B, ARAF, RTKN, YWHAQ, MAP3K2, DMTN, CRTC3, NAV1, PPFIA1, WASHC2A, GAPVD1, YWHAE,
LMO7, BRAF, RAB11FIP2, GRIP1, BLTP3B, IRS4, SAMD4B, MARK2, PFKFB2, SORBS1, VPS26B, R3HDM2, VPS35, DDX6, PHLDB2, RAF1, TBC1D4, EXO1, CLASP1, VPS29, TPD52L1, GARRE1, KIF1C, ATXN1, TTC28,
YWHAH, PPP2R5D, STAM, HDAC7, PTPN13, KIF1B, DOCK11, CDK17, NCKIPSD, GABARAPL1, AGAP3, PUM1, CEP170, YWHAB, SH3RF1, REEP4, CDC42EP1, PAK4, CEP170B, LUZP1, USP8, RICTOR, KIAA0930, CCDC6, GABARAPL2,
MAP1LC3A

Link: http://www.ncbi.nlm.nih.gov/gene/9779
